# Pesticides

Organism: Homo sapiens
Source: Harmonizome dataset CTD Gene-Chemical Interactions
Set type: chemical
Association: gene-chemical associations by manual literature curation
Measurement: association by literature curation

Genes (29):
ACHE, ALAD, ALB, AR, ARG2, BCHE, CASP3, CPE, CYP2D6, CYP2E1, ESR1, GSTM1, GSTP1, GSTT1, HSPD1, MPST, NECAP1, NFE2L2, NR1H2, NR1H3, ODC1, OGG1, PON1, RNF141, SERPINA7,
TSHB, TUBB2B, VDAC2, XRCC1

Link: http://ctdbase.org/detail.go?type=chem&acc=D010575
